tnnc1
Homo sapiens, Harmonizome dataset GeneRIF Biological Term Annotations

troponin C type 1 (slow). Troponin is a central regulatory protein of striated muscle contraction, and together with tropomyosin, is located on the actin filament. Troponin consists of 3 subunits: TnI, which is the inhibitor of actomyosin ATPase; TnT, which contains the binding site for tropomyosin; and TnC, the protein encoded by this gene. The binding of calcium to TnC abolishes the inhibitory action of TnI, thus allowing the interaction of actin with myosin, the hydrolysis of ATP, and the generation of tension. Mutations in this gene are associated with cardiomyopathy dilated type 1Z. [provided by RefSeq, Oct 2008] (NCBI Entrez Gene Database, 7134)

Set type: biological term
Association: gene-biological term associations from literature-supported statements describing functions of genes
Measurement: association by literature curation

Genes (7):
- BAG1 (BAG cochaperone 1)
- MMP2 (matrix metallopeptidase 2)
- MMP7 (matrix metallopeptidase 7)
- PIGF (phosphatidylinositol glycan anchor biosynthesis class F)
- TNNC1 (troponin C1, slow skeletal and cardiac type)
- TNNI2 (troponin I2, fast skeletal type)
- TNNI3 (troponin I3, cardiac type)
